DIDO1 (Homo sapiens): relations recorded in MSigDB transcription factor motif sets

DIDO1 has its expression controlled by FOXO4; HNF4A; JUN; MECOM; MYOD1; NR2F2; NRF1; TCF3; YY1.